# eggshell formation (GO:0030703)

Organism: Drosophila melanogaster
Source: FlyEnrichr library GO Biological Process GeneRIF
Set type: genes linked to the term through PubMed papers that mention both

Genes (20):
CycG, dpp, eIF1A, grk, Idgf1, Idgf2, Idgf4, Idgf6, IKKepsilon, jvl, mirr, NetA, NetB, Pax, shi, spn-B, spn-F, tsl, ttk, wit
